Organism: Homo sapiens
Source: GTRD 20.06 (part 1 of 6)
Method: at least one ChIP-seq meta-cluster of the factor in the promoter, -1000 to +100 bp from the transcription start site

Bound genes (16587):
APBB1, MTFR2, PTPN23, OXCT1, ENSG00000260682, BCKDK, INCA1, ENSG00000229358, AL139246.4, STK17A, GUF1, SH3D19, MAP3K14, EVA1B, DOP1B, GUSBP1, FAM204A, MIA, HSPB1, AC104170.2, AL157938.2, PGGT1B, AP2A1, AC092720.1, AFG3L1P,
PCGF5, RNF170, USP16, PTGIR, AL359258.2, PAX3, HABP4, AC078802.1, ENSG00000269352, HBS1L, RARS2, USP10, MAP3K7, PCBD2, AC012358.3, TCF25, SEMA3F, TEC, AC084809.1, AP000808.1, SLC16A11, SNX22, AC114271.1, GPC1-AS1, HSD17B6,
MRPL52, USP49, SNORD54, ENSG00000249421, S100A10, CREB3, ENSG00000231643, DVL3, AC005229.4, NFKB2, FIGNL1, ENSG00000279879, POLR3E, ENSG00000267629, SLC4A8-AS1, GOPC, AASS, OTUD6B, ENSG00000171570, ENSG00000283189, OAT, AC007663.4, MMD, RPL13, ZNF599,
TRIM36, TAX1BP3, SRPK3, ENSG00000249773, TTK, SNORD15A, BNC2, ATP2C1, USP18, ENSG00000256825, RNU6-584P, ENSG00000279799, ZNF485, PLXNA3, UBQLN4, C1orf50, ENSG00000256799, NETO2, LSR, BSN, LOC124906194, ENSG00000225392, ARFIP1, ZNF74, AL359182.1,
PPT1, PTGES2, OVCH1, ZNF264, SCG5, SNORA50C, RND3, ENSG00000225603, INTS10, BAG1, MTCH1, ENSG00000259738, COPS9, ENSG00000237053, CRB3P1, PGAP1, RASSF7, MIR4309, HEATR1, BOK, F7, CBX3, GCGR, DCAF11, EFCAB3,
ENSG00000272525, ABHD14A-ACY1, PIK3CA, LINC02288, RBL2, RALGAPB, INSM1, ENSG00000224311, MIR4513, MTSS1, RNF41, ALAD, MT-RNR1, GRK3, EEPD1, CEMIP, AC048341.2, RNGTT, PSTPIP1, ENSG00000270775, ZBTB7B, FBXL15, AL137060.3, SNHG18, FAM221B,
LINC02753, WWC3, ZFAND2A, MKLN1-AS, CTU2, LAMA5, NDUFB1, CFAP36, AC105105.3, CSF3R, ENSG00000218018, SEPTIN7-DT, WNT5B, ZSWIM1, LHCGR, SLCO3A1, TATDN2, DAG1, U2AF1L4, SAPCD2, ZNF225-AS1, OSGEP, EML1, TEX19, CYB5R1,
FOXP4, CYP2E1, IL9R, RNF182, FSAF1, CTF1, AFAP1L1, MIR4458HG, ENSG00000272446, MRPL37, KICS2, MARK2, RNF113A, LINC02766, NOP56, SCARNA16, INKA1, ZG16B, ZFYVE21, ENSG00000226040, HYKK, ENSG00000230204, TMEM263, STT3A, KEAP1,
EXOG, FADS6, AC096649.1, CRBN, LINC00467, ZNF687, HIPK1-AS1, LOC124900372, IFT172, PCNX3, CCDC27, CST3, RAD18, SLC67A1, CARHSP1-DT, GABRB3, C19orf25, EIF2AK1, CMC1, LOC100420423, ARHGAP9, ENSG00000230618, CDYL-AS1, HCRT, TPCN1,
VPS13A-AS1, PDGFRB, UBXN2B, FOXN3, RCAN2, SPMIP5, KRTDAP, PURPL, AC009570.1, DNM2, TCERG1, AC092675.2, AL844908.1, UTP11, ISM2, RPS18, CALCB, SIK2, LINC03014, UFSP1, AL354861.3, MVB12A, CS, IL32, POLRMT,
TBL3, ZNF852, ERAP1, ENSG00000241353, WFIKKN1, RBBP5, AQP11, F8, EIF5B, ENSG00000271707, IPO7, DCTN6, FLYWCH2, KIF20B, QRSL1, PRKD3, AL162274.2, HOXA11-AS, ENSG00000253563, AP3S1, AC021549.1, NAE1, NWD2, PTCH1, ENSG00000269037,
NEUROG2, CDH23, MTFP1, ZNF7, AC233992.3, RGMA, EMILIN3, ENTPD5, TFEB, ENSG00000244649, NPRL2, SLC25A43, SART1, MARVELD3, CADPS2, SEC63, PNLIPRP2, ENSG00000236894, RBFOX1, ENSG00000259132, ACTL6B, KLF4, LZTS3, TATDN3, ENSG00000262560,
SNORD24, KHDRBS3, ENSG00000235546, ENSG00000230138, TTLL13, MAP4K5, ENSG00000267740, DUSP15, TTC4, AK6, PHF10, BRD4, GDI1, RRP1B, ENSG00000260413, MYD88, PIK3R3, RAB6D, ZC3H12D, ZNF621, C2orf92, ENSG00000272921, AC079313.2, BCL2L11, TXNDC12,
PI4K2A, FAM174C, ZNF655, SMG5, MCTS2, CDC42EP4, ENSG00000229766, HHIP, GPS2, SOX13, NUCB2, CIPC, CSNK1D, CCDC117, CLCF1, ZNF593, MVK, ENSG00000234678, GTF2A1L, ZNF416, SMC4, REEP5, KHSRP, LINC02230, GPALPP1,
AL663074.1, SAP30L, CD55, DRG1, TXLNGY, MIR6790, DHRS2, SRSF12, PSMG1, TMEM44, SNHG12, ENSG00000273734, MAD2L2, IGHJ3P, ENSG00000255439, TUBGCP6, RAN, AC018755.1, SOS1, NR2F6, ENSG00000278020, CYP4F12, KAT7, JMJD7-PLA2G4B, ENSG00000223745,
SENP7, STK38L, AC091133.3, POT1, SEC24A, BTBD3, SNHG32, AC016405.2, PLAGL1, ENSG00000214646, FOXF2-DT, MYG1, ENSG00000229367, ANO1, LINC00908, AC022784.3, PON2, ANKRD13D, AASDH, RNY1P9, SUGCT, POLD2, ENSG00000250853, PRELID3A, PGAP3,
C12orf60, LOC100287243, PPM1J, PPP5C, RNY4P29, LOC105372705, AC006483.2, DEGS1, CTNS, CLDN16, ENSG00000198106, MYCBPAP, GLG1, GLIPR1L2, ARHGAP17, MED8, ENSG00000213295, EPHA5-AS1, STEAP3, FA2H, PBRM1, SECISBP2, OGG1, ENSG00000272894, THAP7,
USP33, INKA2, CCDC15, CBX6, ENSG00000257129, ZNF333, AC108751.4, TACC3, CLCC1, KLHL26, RAB4B, MAFK, AC016773.1, FAM171B, AC005562.1, PSMD6, AC132217.1, MERTK, OSTF1, FAM86KP, ENSG00000282527, MSANTD1, SIRT6, STX10, SUMO2,
AC005225.2, SCLT1, PDZD7, PHF13, TRIM32, ENSG00000258704, LINC02965, ZNF160, ABHD18, ENSG00000263212, ARSK, RBBP8P2, KLF13, EN1, ENSG00000259609, RHOF, ITM2C, ATE1, PYCR2, CNIH1, TNFRSF12A, AL359915.1, PAX7, LOC105375781, SYNC,
RPL13AP6, ZBED5, NRG1, ARIH1, MUC5AC, SLC2A13, GULP1, ENSG00000254064, ADGRA3P1, COL7A1, CLU, KRT18P55, NQO1, SMAD6, SCO2, RIN1, LARP4B, SPTSSB, AC026495.1, SFSWAP, TTC38, SNORD101, ZNF367, DIAPH2, CORO1C,
PIGQ, SLC3A1, AKNAD1, NUDCD1, EFHD2, METTL13, RALGPS1, CPSF3, GNPNAT1, PRKACB, LOC107985532, TMBIM1, AC145207.7, ZNF653, USP20, POGLUT2, ENSG00000267778, MIR99AHG, TMEM145, NHEJ1, ENSG00000279908, ZDHHC14, TUBB8, CERT1, DRC7,
CHRD, XIAP, ECPAS, MAD2L1, DKKL1, LOC107985535, CCNO-DT, ENSG00000231770, TMEM170B, ETS1, ADAMTS7, JAM3, EMC3, PRDM14, GALNT13, CDC42BPB, EIF2S3B, ENSG00000261459, KLF10, PGRMC1, AC109322.1, LENG8-AS1, CFAP74, NPTXR, AHI1-DT,
TRAV2, MSLNL, ZNF182, PSD4, YJU2B, ENSG00000257327, HBM, SAMD15, AL592071.1, SHLD2, KIAA1671, SGK3, ENSG00000235237, MIR4307, LINC01117, Z94721.1, COPS5, SLC12A7, DCDC2, NDUFA10, CTH, AC021188.1, ENSG00000230485, GBX1, SGMS1,
GUK1, PPM1H, METTL14-DT, POLE3, MIR326, ENSG00000215838, ENSG00000237987, PSME4, RPS24, PAFAH1B1, AL645608.4, TM4SF19-AS1, ENSG00000265460, ENSG00000267001, ENSG00000252139, PARP10, FAM53A, VCF1, TBC1D5, SRSF4, IRAK1BP1, ZNF605, NR3C1, HOXA5, WSB1,
ATF2, PPP2CA, MMADHC, AP001160.2, SRSF7, LDLR, RPRD2, AP001269.4, ENSG00000251396, YBX2, SNHG1, AC015813.4, CFAP52, LUC7L2, SERPING1, AC006449.1, AGXT, ABCF2, RNU6-1273P, CNPY1, ENSG00000242686, IFFO2, TRIM65, BRSK1, PHIP,
GET3, ENSG00000234279, ENSG00000230385, ENSG00000108516, DNAJC25-GNG10, MITF, HOXD1, RBX1, TTLL9, GPX1, ENSG00000267417, GANC, HSD17B1, ZWINT, ENSG00000271071, AL135878.1, AC134312.6, ENSG00000279641, PCBP1-AS1, ITGB5, TMEM63C, SLC12A6, C2CD2, SYT12, ENSG00000227845,
ASIC1, METTL3, NDUFA11, GLUD1, TSC22D1-AS1, APOO, TMEM64, H3P13, AIMP2, AC092143.2, USH1G, GLI4, WBP4, TMEM59L, ZMYND12, LOC101929657, ENSG00000264435, MPL, TRIP12, ZNF169, RPS6KL1, ENSG00000261423, STAG3L4, PLEKHF1, APTX,
GLIS2-AS1, CHKB-DT, SLC2A8, ERN2, PLPPR2, PHF8, ERI3, NDRG3, ENSG00000225979, GPANK1, ATP2A2, KLHL27, ENSG00000205361, YES1, CCDC171, ENSG00000267799, TMLHE, LINC01833, ZNF791, MRPS18C, MAPK13, NEURL1, ITPR1, IMPA1, TRIM69,
BBIP1, CDC25C, DAGLA, MICAL2, AC106739.1, ENSG00000257808, DTD1, AIG1, ENSG00000249141, FAUP4, TCTN3, ENSG00000256500, AC004830.2, ENSG00000188002, BRWD1P3, RC3H1-DT, SLC44A1, BAG5, GPATCH8, GRB2, ESD, HOMER3, RIC8A, ENSG00000272762, NPRL3,
PDZD8, TRAPPC11, AGTRAP, ADCY9, NDUFAF2P1, ZNF761, GCNT1, FAHD1, ENSG00000248121, ENSG00000236773, ENSG00000267303, ENSG00000217801, DSCR9, CASK, SNRPG, DGCR2, ENSG00000228262, CTDSPL2, EFCAB14, LIPT1, MYL6, MARCHF7, CEBPZ, ENSG00000229539, PTGFRN,
ENSG00000255432, CALB1, ZBTB35, ATF6B, HDGFL2, ZDHHC20P2, CARD9, SLC44A2, CRYGN, COQ8A, PPT2, LINC01779, PDZD2, PRKD2, ZNF433-AS1, ENSG00000258790, RHOV, PDE7A, SUGT1P3, ENSG00000235513, CAPN14, MORN3, LINC01819, PCNX2, ARHGEF33,
SNX11, ENSG00000279673, MYL5, TDRP, TMUB2, NXN, RSU1, SLC12A2, LINC01128, TRIM56, ZMYM3, GALNT18, THUMPD3, DIP2C-AS1, SPTBN5, TCEANC2, BORCS5, PRDM10-DT, ENSG00000217416, MARCHF2, GAS2L2, FAM50B, PRKRIP1, ENSG00000279419, AC012511.1,
AC092807.3, ZBED6, ANKIB1, FAM86GP, MUL1, FOXJ3, ETV2, MED13, TOM1, SLC7A11-AS1, FBXO48, DEXI, SAXO2, LAMA3, MICU2, AC087276.2, LOXHD1, HNF4A, DOT1L, DYDC2, AC110285.6, LOC105370103, CATSPERT, AD000671.3, MIR7155,
CHSY1, ATP6V0CP3, NBPF1, ACAP3, AP001267.1, GNAI3, AC092803.1, DLX2-DT, SPART, ADISSP, TMEM50B, CHMP2A, AL451007.2, KLLN, AMT, CNIH3, ANKRD42-DT, ZNF525, CCDC149, TMEM267, WIPI1, CTNND2, SCUBE2, RAB13, ITGA5,
WDR12, CRACR2B, ENSG00000260081, NUP54, LOC105374971, NQO2, RNA5SP359, ENSG00000158169, KLHDC10, ENSG00000255606, RAD1, ENSG00000260537, MTHFD1, RIN3, FOXK2, ACTG2, SNX19, HBP1, NPHS1, CPEB4, NR4A1, UBTD2, FAM120B, MON1B, INA,
PGAP4, MAPKBP1, ZNF805, RNU7-41P, GALNT9, AP001458.1, CIB1, FNTB, CCHCR1, SP3, AP1S2, EIF2D, ACOX1, DNAJC22, RPLP2, HNRNPUL2, ENSG00000224723, MIR4525, MEGF11, MTO1, CDC20, ENSG00000214796, ZFAND1, TBC1D23, CRAMP1,
NXT2, ENSG00000242073, ABCD1, EP300-AS1, MBTPS1, SCAND3, OPA3, ULBP2, PKD1L2, TEX54, RNASET2, EFHD1, AC006449.2, ADNP2, AFTPH, NEU2, AC115099.1, PROM1, CCDC78, AC024651.2, SNORD10, KALRN, HCCS-DT, FIG4, OR4E1,
CAPN8, LOC124904890, NDUFS6, MYO6, SUN3, GARIN5A, RGS12, TDRKH-AS1, RNF13, ASB8, ENSG00000245904, ARFGEF2, CABLES2, MKRN3, EZH1, MAN1B1-DT, PSMD3, RAB3D, FASTK, DHCR7-DT, FAM91A1, TRAPPC6B, CCND1, AMD1, ENSG00000258411,
WWC2, PRORP, JPX, GRTP1, TTLL12, DPP4, AC010980.1, LEKR1, LRP1-AS, XPO4, EAPP, EDARADD, TUT4, GMPR, ARMC9, MYLK2, CAPZB, STX17, HBEGF, LDLRAD4, LOC101928450, RNU6-1, NUDT6, MMACHC, CDYL2,
RPIA, ENSG00000259066, DUX4L16, AC005332.4, TRIM17, ENSG00000280603, HEATR5B, AZIN2, HIRA, AC092127.1, ARFRP1, ENSG00000267179, SLC33A1, PGCKA1, SNX21, ENSG00000215388, GTF3C5, AL592464.1, IMMT, RAD51, ENSG00000267750, AC005789.1, PPP3CA-DT, MIR200A, LINC02226,
MIR4531, ENSG00000258457, AC026740.1, AC010976.1, PNPO, KIAA1217, PCBP4, HOXA2, NOL4L-DT, DIAPH3, SPMIP6, ENSG00000242797, SMAP2, ENSG00000262294, GMNC, ENSG00000244361, DHRS7, PAH, AC103724.3, SLC35A1, OSCP1, IDS, TRIM52, AP1M1, HMCES,
SYCE1, MAP3K13, DPP10, SPR, ENO1, VIPAS39, AL353658.2, RPS5, ZNF843, LOC105372710, RPL36, SMC6, ADGRG1, TXNRD1, CLN8-AS1, RNF10, L1CAM, AC126773.6, UPP2, LINC03146, ENSG00000259346, PCSK4, LENG9, LTO1, INSYN2A,
FTCDNL1, MTHFD2L, CHAD, SCAMP4, HEATR5A, ENSG00000279605, CACHD1, NKX2-8, NFX1, AVPR2, ABLIM2, B4GALT5, FN3K, MEX3B, CD82, ENSG00000251186, SAMD4A, METTL23, ENSG00000227540, ADAM11, FST, HSF1, ABCC8, CHMP6, FZD2,
ZFYVE1, DDX50, U2SURP-AS1, ENSG00000230084, RPL27A, ETF1, ALDH4A1, CPT2, MYO15B, RPP21, LONRF1, CD160, ENSG00000259404, TRA2A, LINGO1-AS1, GLIS3, H2BC12, NFAT5, SGCE, FERRY3, ENSG00000254483, PLEKHA3, ADM2, ANKRD35, ZNF546,
RPA3, TRMT61A, GTPBP4, ENSG00000267858, CIRBP, SMCR8, SHE, NUBPL, ARID5A, IGHMBP2, FAM20A, ANKFY1, CYTH2, ZNF623, SNORA7A, ID4, NFKBIA, AP006333.1, ENSG00000272896, LPAR5, ENSG00000273171, PDCD11, LOC105370645, DTX4, POPDC1-AS1,
TRMT10B, ARL10, FOXS1, FRG1BP, AC129510.1, RNU2-41P, ENSG00000283580, PODNL1, PTENP1, PTPRVP, DYDC1, AP003419.2, TPP1, GLT1D1, CCNB2, PTPRG, BIRC7, LENEP, RABGGTB, LOC105372430, FBXL5, AKAIN1, SNHG16, TEKT1, UNC13B,
CAGE1, SEMA6A-AS1, SLC2A1-DT, ATP5PB, PACSIN3, PRXL2B, TMEM225B, THNSL1, CHD5, BBS10, SF3B6, ZFP36L2, SRSF10, TSHZ1, ENSG00000280262, RFX6, SPINDOC, RFTN1, AC134043.2, NAT10, FADS2, ATP5PO, AC104564.2, AC012615.4, IGLV2-28,
EXOSC4, ENSG00000213232, DDX11L10, ENSG00000267278, SAR1A, PRKCH, MIR4253, CCDC136, DRC5, MIR4434, CARF, SRRM3, NGFR-AS1, STX12, ZBTB25, TBX15, CCDC33, AL357078.1, POR, DPY19L2P2, LLPH-DT, DGCR6L, SUCLG2-DT, MIR6720, S100A6,
HMGXB3, PTGES3L, ENSG00000268034, MTMR4, ZNF385B, CARMIL2, LBR, ADGB, AL035250.2, ENSG00000275645, ABTB1, NFRKB, EXTL3-AS1, GP1BB, LOC105379178, CSTPP1, POLR3A, SMPD4, CBLL1, TMEM26-AS1, CHCHD2, CD58, IPO11, PNPT1, SMPDL3A,
AGPS-DT, ENSG00000269473, SCN2B, MDC1-AS1, ANO10, STX5, RBM17, DEPDC5, ARHGEF19, GSTO2, MYH9, DACT3, COL18A1, RAB4A, LRP1, DUX4L34, ELP4, RNU6-777P, ZWILCH, FOXM1, C10orf143, ENSG00000234076, MTCO3P12, FUS, PTHLH,
ENSG00000235316, ENSG00000223791, ARMH3, ZNF382, CCDC178, LGALSL, LINC01815, AL031848.2, CCDC146, FRMD6, CLSPN, LINC01606, SGPL1, SPATA24, RBFADN, CARS2, CENPL, FSCN2, ZNF460, ZFP30, GTPBP8, RARRES2P10, RNA5SP412, PPARA, NUDT16-DT,
MRPL45, ZBTB42, DUSP11, AC019131.1, H2BC1, ALDOA, CCNH, DCTN5, C1R, ZNF19, DDX41, PDE6B, ATIC, DUS2, KCNT1, SMG1P3, ZNF451, AC105415.1, ENSG00000180385, ACSF2, SRP72, DMGDH, ANP32E, PABIR2, GTF3C4,
LLPH, NAA16, MXRA8, GFER, FBXO34, SGK1, ENSG00000255872, BMP7, HEATR5A-DT, AVP, BACH2, ENSG00000245552, ENSG00000283411, FIMP1, SPPL3, WDR5B-DT, CLMN, TBC1D30, LINC01359, ENSG00000272888, TSN, KSR1, OLFM2, BCAN, AHI1,
SIGIRR, RNU6-8, LGI4, AC106820.4, RIBC1, CENPN, MIR4783, CRCP, LIPG, CCND3, SDF4, GFRA2, PPFIA4, CAPN2, RBM12, PLPPR1, TDRD3, LAGE3, ELP1, FBXL4, MED9, ENSG00000259461, THPO, UBLCP1, PUS10,
PSME1, AC011815.2, LAMP1, CACTIN, ZDHHC8, WDR87, ZSCAN22, PKHD1L1, TP53BP1, PLEKHD1, NME1, ENSG00000260082, PCGF2, PNPLA7, TMEM61, GDPGP1, ENSG00000226330, SLC2A1, ECRG4, NEIL3, KIF13A, MIR100HG, ABLIM3, TRIM2, CYLD,
UICLM, AHCYL1, EFNA3, ENSG00000217805, NECTIN1, CLP1, ANKRD45, PKD2, PGBD1, TJP2, KLHL25, CD6, GDF7, TFE3, DNM1, FAM220A, METTL2B, PTRH2, EHHADH, TUFM, FKBP3, AL359397.1, MAP3K9, OXT, ENSG00000233850,
ENSG00000275646, DLG2, ENSG00000274272, ENSG00000272752, ENSG00000226425, PPIE, DCXR, ZNF511-PRAP1, FAM174A-DT, AC084082.1, VPS26B, SNRPD2, PHKA2, HMGN2, SYCP2, MCU, AC008667.4, EPDR1, SLC29A1, PTP4A3, MAGI1, KCNIP3, MIR4665, SHANK2, RPH3AL,
PDIK1L, ENSG00000280129, PGM2L1, RHOQ, CLCN1, SSX5, PTBP2, FNDC3B, POP5, ENSG00000256982, DNAJB11, CCDC25, DNAJC16, ENSG00000184220, SLC41A3, RCBTB1, MEMO1P4, RTN3, MIR6891, BBS1, NDC1, SGTA, RNU7-113P, DPH7, AC009309.1,
SCARNA17, BRCA2, PCYT1A, NCAM2, ZKSCAN2, ANXA4, SOX6, AC018558.2, SELENON, USP38-DT, TGM2, SHCBP1, RAP2C, ENSG00000275294, AP004609.3, TMTC1, SLC45A1, NSMCE3, LINC01592, MIR140, FAM114A2, MIR4746, PIGL, ODR4, AC019103.1,
RAB3GAP2, PLAGL2, MBL1P, ENSG00000267239, BAIAP2, WARS1, AL662844.4, AC074032.1, STEAP2, ENSG00000224467, PDE9A, AP001107.6, DCAF13, CSNK2B, ARPIN, POLD3, TMEM62, FBXO17, ENSG00000257512, ENSG00000269968, TAF4, CACNA2D4, SASS6, C6orf89, PSMB3,
ENSG00000279708, NET1, ENSG00000248925, IL12B, MYEF2, FAM86C1P, ENSG00000229666, CCAR1, ALKBH7, HDGF, CACNA1D, RNA5SP206, BX255925.1, MIEF1, MRPL15, AC128709.1, TTC17, MACROD1, ITFG1, SUMO4, ZDHHC1, AC005329.3, ENSG00000232912, CDK4, ENSG00000280334,
IL6, CCDC102A, SLC25A51, INPP5J, TSPY26P, RGL3, ENSG00000258465, ASB16-AS1, NDUFV1, SLC25A28, URM1, SMPD4P1, LOC101928087, RANBP10, AC127496.2, HSD17B14, LOC101928053, ENSG00000279117, RNF213, CRTAC1, B4GALNT4, ATL1, H1-4, FBXO25, MCM8,
UFL1, GHDC, RIMKLB, CARM1, INPP5F, DLX3, FICD, AXDND1, AL627171.1, ZNF383, CYTH4, MIR638, GRHL1, AC005013.1, LINC02247, CXCL12, HP, ULK3, MAP2K5, GRK2, ACVR2B, MAPK15, AC091045.1, NUDT14, SFR1,
AC022167.2, CFAP99, ATRX, AKAP8, ALCAM, BCL11A, XPO7, AL353708.1, TEP1, PPP2R5CP, KLHL18, PAPSS1, MIR4521, BEND3, LINC00857, TSR1, CD151, MRI1, COLCA1, TMEM217, MATN4, GPRC5B, PTPRH, BMP2K, TADA2A,
VMA12, HOXB8, JUP, ETNK1, LRRC56, AC009961.1, IGLVV-66, ENSG00000259215, LOC101929698, LAMTOR5, FUBP3, PWWP2A, SUN2, ENSG00000277357, GORAB, AC096920.1, NEK9, EVPL, ENSG00000283635, IGLVV-58, UPF1, STON1, SYVN1, ZBTB37, ENSG00000234636,
SRXN1, CASZ1, ENSG00000275157, RSL1D1, AGPAT3, AC017083.1, PRKAG2, ENSG00000263082, CLASP2, TMEM33, ADGRL2, UMAD1, SH3KBP1, SLC5A9, CNOT1, ENSG00000261595, H2AC8, NEB, COL1A1, HDHD2, STK3, LIMD2, LINC02593, ROMO1, AC127496.4,
DGKQ, AC147067.1, AL022328.1, VPS33A, MIR1237, LINC01550, PRPF40B, TMEM230, CLCN2, SNORD90, PELP1-DT, CHDH, NUP42, UQCR10, ENSG00000231655, SRGAP1, RNU1-1, CEP55, ENSG00000230796, PIWIL4-AS1, PIDD1, MIR6815, CATSPERG, ABCA5, PPP2R2B,
GNAO1, TRIM47, TRIM46, PDE4D, TOMM5, ATP8B1-AS1, H2BC26, MINDY3, TAMALIN, CADM1, LOC100422513, AC078883.2, MPI, ANKRD29, OTOP2, LINC01671, ZFP36, YKT6, SLC25A12, MIR3613, TAF5L, COG7, AC007950.2, OPLAH, ENSG00000267595,
CEP162, ENSG00000270982, BRDT, UXT, INPP4B, MCOLN1, CHURC1-FNTB, ENSG00000270385, DANCR, ENSG00000244086, HTR7P1, OPA1, KPNB1, CPEB1-AS1, DDIT3, TAOK2, CNDP2, USP42, CNPY2, NDUFB2, IRF2BP2, ARMC2, ZNF566-AS1, ENSG00000273155, ATG9A,
RNF157, STAP2, CUL2, CEP250, SNORA16A, TRMT1L, GSDMA, LINC02991, CCDC59, PRTN3, HS6ST3, DCAF10, FOXL1, ANKRD63, ZNF816, CX3CL1, ZNF326, AEBP2, ZNF565, CMC4, MAG, AGL, ENSG00000219891, ETFBKMT, AC026620.1,
IGLV11-55, NBPF15, PDIA5, RIMS3, KCNJ11, ENSG00000220483, DDX5, MCRS1, ACSS1, ENSG00000130703, AL031710.2, AL355803.1, KDELR2, FZD9, ENSG00000273249, TSC22D1, SH3GLB1, HMGCR, MRPS18A, AL137856.1, SBNO1, SYTL4, TRMT5, DNER, TSLIG3C,
MED30, PPM1K-DT, PAPOLG, SNAPC2, ZBTB38, VTA1, PALLD, CDADC1, AL139246.5, CDA, SETD6, LINC02193, LEP, ALKBH1, ENSG00000237879, LOC645967, ELL, SUCO, SLC30A9, MRPS31P5, SLC30A4, MYH7, NUP43, PTPN2, IL6-AS1,
VSX1, BCAR1, ETV5, PAQR4, ZNF775, MOV10, ZNF547, HRK, CPLANE1, HSPA5, ZBED3-AS1, RAB11FIP1, GLS2, PSMB8, SCRN2, C11orf24, IL11RA, SOCS3-DT, RALYL, EEF1A1P23, SCARB1, ENSG00000223799, ENSG00000277599, PRDM15, TASOR2,
VPS37D, AK3, LPGAT1, LRRC59, SLC6A2, CCNT1, INTS5, C6orf120, TLE6, FAM76B, AP2S1, CIRSR, URB1, SLC38A1, CDKL5, RN7SL32P, PPP2CB, BHMT2, ACKR5, LOC124906712, COQ6, ENSG00000257921, C11orf68, ATXN7L1, ENSG00000228624,
BMP2K-DT, UQCRC1, CPNE5, RBM23, POLR3F, RPS11, PSD, RPL27, TOM1L2, RRM2, H4C16, CCDC18, PTGES2-DT, LINC01762, GSTM5, KMT2A, AC009716.1, DBNDD2, HFE, CACNB3, GPAM, AC008736.2, ENSG00000236936, BIRC3, LOC105371200,
CIMIP1, ANGEL1, ENSG00000228404, ELAC1, ABHD8, UBTF, ZC4H2, HNRNPUL2-BSCL2, LRRC1, ENSG00000258728, ATP5PF, DXO, UTRN, POLR3D, TMEM128, ARL5A, LOC105371430, UBE2H, SPPL2B, RRP36, NSDHL, HINFP, QTMAN, STMND1, FOXG1,
IKBKB-DT, LOC105371789, ARMC3, NRDE2, ENSG00000225183, POMT2, EHBP1-AS1, NUP62, PSMD2, FAM120AOS, ENSG00000259595, ETFA, TFAP4, C4orf36, FKBP1A, ADCY7, SMUG1, ENSG00000215790, LOC100419928, ALDH18A1, MPPE1, NT5C3A, AL356740.3, COX7A2, XNDC1N,
PLA2G6, ENSG00000237499, ENSG00000274864, AC004253.2, PASK, ZNF318, AC004594.1, ALG10, AKAP3, ENSG00000259709, TSPAN18, IPO4, SLC9A3-OT1, ENSG00000267905, DDOST, LCN2, IRF4, CENPH, ST8SIA1, PICK1, NPAS1, NKAPD1, ZNF106, AL441943.2, FDXACB1,
DARS1-AS1, NBR2, TKFC, KATNAL2, DTWD1, NOMO2, PTPN7, RNF212, MRO, TNRC6C, AC037459.3, PSAPL1, SNORD1C, VN1R12P, VWA3B, OGDHL, LINC00904, KCNH5, HOXB-AS3, AC026469.1, TRIM26, RSKR, APBA2, LSM14A, CTC1,
TBK1, ENSG00000237945, HOXC13, LSM4, PDGFA, B3GNT4, TP53I11, MICA, CMTR1, SLC33A2, VMA22, MRPL20, ENSG00000267036, NUDT22, DMKN, ABCB6, TRNAU1AP, POLR1C, KDM2B, EIF4E, CDK12, ENSG00000233656, TMEM253, PACSIN1, ADAM9,
CPLANE2, ZZEF1, GPN2, ADGRB3, AC078846.1, HCP5, MYL6B-AS1, GRSF1, AL158835.2, ENSG00000261884, TPTE2-AS1, NUP93-DT, TRAM2-AS1, HERC4, SLC25A16, C1orf210, ISLR2-AS1, COMMD10, RNA5SP18, DDIT4L, KCTD14, FXYD6-AS1, COPS6, ZNF134, GAS1,
UBR1, ARPC4-TTLL3, LIN9, LARP1B, RN7SKP175, NEIL1, NADSYN1, ENSG00000240050, ENSG00000224555, MIR5708, SLC66A1LP, PLEKHO2, NFIB, ENSG00000255508, CD300LG, ENSG00000228043, GREB1L, OCIAD1, ENSG00000223813, METTL5, SFRP1, RAB12, SLC27A3, CHRNA5, MAST1,
SNORD45C, ENSG00000249996, MLXIPL, RING1, METTL4, KIF23, GLUD1P3, TPGS1, CHMP4B, AP000892.1, BBS4, FBXO30, SEC23B, GPAA1, CYBA, MIR6797, BEND4, RPS27L, MRPS15, MECOM, WDR62, MCMBP, PELP1, LINC00391, MT-CO3,
LYPD6B, SLC38A8, SYNGR2, PICALM, DYNLT2, RNF220, CKLF-CMTM1, AC010422.2, SPIB, GSEC, LOC124903670, NEUROG2-AS1, RAB8B, PEX16, ENSG00000268614, SERHL2, RARG, H4C5, MN1, BAX, USP7, LINC01843, SPATA6, AL353803.4, TRAJ35,
PHRF1, CCDC30, ENSG00000263788, CYP51A1-AS1, RNF44, EOLA2-DT, XPC, USP25, PRKCI, MTNAP1, SCARNA13, SYNM, SNORA17B, PDIA2, CMTM1, LPAR1, SF3A2, GET4, PCDHGA8, GPHN, AC011468.5, MGAT5, ARPC2, FURIN, GPR153,
GTF2I, ENSG00000249085, AC020659.2, RABL2A, EXOSC8, RFX1, C10orf67, AL121894.2, ENSG00000255517, ENGASE, EFNA4, PEMT, AMZ2P1, FIRRM, ANKDD1B, OSBPL9, POMZP3, TULP3, ATP23, JPH1, MMS19, ACADM, RNLS, RNU6-563P, NDUFV1-DT,
TPK1, ENSG00000274760, ENSG00000224418, NAA50P2, LYL1, RPUSD4, AC090360.1, ENSG00000273269, MTCP1, SNHG25, ENSG00000241889, TSKU-AS1, MT-TW, EIF3B, ENSG00000283602, AL592146.1, AP003119.1, ENSG00000257489, ENSG00000255835, ENSG00000237580, ENSG00000237938, SRP9, ISCA2, ENSG00000227742, RPL10A,
ENSG00000254855, ENSG00000279075, MYCL, CTHRC1, STAT1, TLE3, SLC4A5, AIFM3, NUDT2, ENSG00000272927, SLC44A3, KIFAP3, PIN1, RPAP2, ZXDC, CLDN15, BATF, ENSG00000279584, OSMR, ZNF358, RBM14, IER2, OSTM1, USE1, ITSN1,
SLC23A1, DSCC1, AC018730.1, ENSG00000229836, LOC110467522, MFN2, UBE2Q1, SRRM2-AS1, ENSG00000265451, ARK2N, BCL2L1, EIF3J, ENSG00000231441, AC092171.4, POLD1, YARS1, MIR3153, AC007250.1, ZNF84-DT, NIF3L1, ENSG00000271576, EPN2, AL139287.1, NOL6, ANXA11,
CFL1, ACAP2, CUTA, NUP98, AGO4, LARP7, PECAM1, ENSG00000215452, OSGIN2, CCDC154, MIR6892, KIF11, ZNF101, HAR1B, SLFNL1, GALP, ENSG00000272170, AC138811.1, ENSG00000273812, ING2-DT, CBR3, PRC1, PRSS23, CBFB, ENSG00000255568,
SLIT2, AGO2, SLC71A1, ENSG00000254633, EBPL, GOSR2, OR7E14P, CACNG8, SPAAR, HOOK1, DCAKD, ITFG2-AS1, SVIL-AS1, H2AC13, CAST, WASHC2C, EPS8L3, AL021391.1, TUBAP13, LINC01348, SEMA4F, MIR34B, C2orf72, SATB2, ORC5,
CTSC, HCRTR2, AL354892.1, SMAGP, HS3ST6, IGHJ5, ENSG00000234595, ENSG00000120341, EMC1-AS1, LNCTAM34A, TTLL11, SAXO1, CNNM3, ENSG00000273674, FTCD-AS1, NUTM2A-AS1, KCNC3, ATG4D, IFNL4P1, PCID2, HAS3, STK36, TAPBP, NIBAN1, TUBB4B,
SMIM2-AS1, ENSG00000279840, RNU6-9, AC092118.2, LIN37, EGR3, AC017104.1, PCDHGA7, CDK11A, SLC2A11, CPD, AC005391.1, HIGD2A, B3GNT3, TEX264, BABAM1, PPP2R5C, ENSG00000228242, LTBP3, UBXN8, MIR3936HG, RAB3A, KDM4D, TDRD7, CYB5R4,
IL15, LINC00261, SUMF2, RPS7, CDK7, ADD2, MIR548AW, PMS2P4, MORN1, ATP6V0A1, TMEM37, TMEM98, ENSG00000268133, TMEM87B, MED11, TPT1, FBN2, FAM21EP, ASPDH, TMEM39B, AK2, CAMKK1, ENSG00000253669, LYNX1, HIGD2B,
MORC2-AS1, CHCHD3, RPL18AP6, IGF2R, UBAC1, TBX2, RSPH1, SS18L1, COPG1, ENSG00000275437, NDUFC1, AC008734.2, UCHL1, ZNF316, LINC02525, PGF, FXYD2, ERCC6L2, CHID1, RBM10, FAM185A, DNAAF4, DOT1L-AS1, KIFBP, ENSG00000233797,
NOMO1, NAGLU, ZNF425, EDEM2, CGN, HNRNPUL1, HERPUD1, SMU1, L3MBTL2, ENSG00000280354, WEE2-AS1, METAP2, AP001432.1, SIPA1L1, DVL2, SNHG8, EHD1, DNASE1L2, RXRB, SFXN5, FKTN-AS1, RIMS4, MFAP2, PTP4A2, HILPDA,
LOC107984643, ENSG00000276670, ENSG00000272693, ENSA, TOB1-AS1, ENSG00000260899, SLC35F5, PYGL, NPTX1, PDCD2, RFX3, S100A13, CT62, ENSG00000256407, ENSG00000261553, FNBP1L, CIART, ZNF28, PAK5, TNRC6B, AC067930.3, ALG11, ACRP1, MT-CO1, TIMM17B,
PSMA5, PLEKHH1, ESCO2, LMNB1, IQUB, SRP68, RBM19, ENSG00000255909, RBM12B, DGAT1, FAM131A, HEXA-AS1, MAP3K11, TRPC4AP, BIK, ENSG00000230647, ENSG00000246560, AL136301.1, APP, ATXN7L3, LINC01471, HNF4G, PGD, RAET1E-AS1, ENSG00000142539,
RUNX1T1, MRPS17, ENSG00000225521, CEP295, L3HYPDH, COMMD3, TDG, CFAP65, ENSG00000246250, ENSG00000270532, MIR8083, MIR34AHG, MRNIP-DT, PRDX3, AC126763.1, ADPRM, THAP9, HDAC4, PWWP2B, BST2, UCK1, CDCA7L, CLDN14-AS1, MRPS35, NR1D2,
PGAM5, ENSG00000256925, CES1, MIR219A1, PLS3, LSM11, UBE2I, ESRRG, AL008733.1, TRAF1, ENSG00000260572, WDR45, CTNNA2, AP2M1, ENPP1, DTX1, EPHX3, ENSG00000237637, STK25, ZNF845, SOX21, ADRM1, UBAC2-AS1, VCL, ZNF836,
MRPL44, TARBP1, RFC4, ENSG00000234771, SPSB4, ENSG00000254678, CUL7, NCLN, PRND, NOTUM, GAB2, WDR26, CLIP2, ENSG00000260249, LOC107986277, ENSG00000248173, LRMDA, ENSG00000272410, TRMT10C, TSFM, KIF15, TMEM232, MARCHF4, REEP1, SON,
ELK4, FLJ13224, NKILA, CD81, AP001046.1, AP001160.3, ITPK1, TYW5, PUSL1, PDE4D-AS1, UBR3, ELOVL2-AS1, LYPD5, MIA2, GDPD5, FLJ16779, ENSG00000261197, HACD1, MRPS33, ENSG00000227080, KANSL1L, PSMD10, PNPLA6, RAMP2, AQR,
PMS1, MAGI2-AS3, AP4E1, SCN1B, BRAT1, LINC00886, GRK4, FYRD1, FRG1HP, ENSG00000273137, DOK3, LACTB2, ENSG00000267348, OLFM3, VWA5B2, SUOX, NAA80, NLGN1, PCK2, PLD6, RASGRP2, ARHGEF4, KLF3, ADAP2, AL161772.1,
GTF2F2, TRIM41, TLX1, MDH1B, SPATA1, NCEH1, NLN, PPP1R1C, ENSG00000260350, PEX2, RNF187, LOC105370455, HECTD3, ENSG00000216412, PIANP, API5, CD164, JCAD, AC006504.7, KLF7, PCMT1, PTPN1, YIPF1, ZMYM4, ZNF850-DT,
ABHD5, LRIF1, VPS26C, ENSG00000186184, KIAA1143, ENSG00000279322, RNPC3-DT, HJURP, WDFY2, SFT2D1, PDE6G, POMP, MPDU1-AS1, MRS2, LINC02724, RNVU1-2, CCN5, ENSG00000230626, THBS4, ANKS1B, ZNF444, SNRPN, RAPGEF2, PSMD5, FIBCD1,
NHLRC1, RAD23B, CHFR, KCNK4-CATSPERZ, TMEM63B, PAIP1, NAALADL1, PLEKHA7, ENSG00000263107, MTOR, GNAS, TNPO2, PEX10, TARDBP, ENSG00000255949, C6orf47, GID4, INAVA, AC005726.1, NCOR2, EEF1D, LOC101927687, LAPTM5, AC007405.2, HCN3,
AACS, FBLIM1, CCDC74BP1, C12orf43, RDH14, ENSG00000233396, ENSG00000278872, LBHD1, SCAF11, MAPT, NUDT1, AL117379.1, NT5C1A, ZNF213, HIBADH, ENSG00000235501, SNORD42B, PEAK1, GJA3, RANGAP1, RAB5IF, ATP2A1-AS1, LINC01523, PDHA1, AL355303.1,
ENSG00000198948, LINC00877, MYDGF, MIR96, PSENEN, STYX, GRINA, ENSG00000181135, PLAUR, SORL1, NMT1, ME2, RFX8, DHRS4, ABITRAM, ENSG00000258011, MED17, AC006111.3, RABEP1, PSMD12, TOR1AIP2, ODF2, MSH5-SAPCD1, STK16, IREB2,
GCFC2, PNLDC1, TSNAX, TOX2, ERMARD, HCFC2, CLDN18, DENND1B, AC108025.1, PPP4R1, POLR1G, PSMD11, GRIN2A, AC068790.6, PSME3IP1, LRRC37A11P, ENSG00000172974, LRRC4, KGD4, ENSG00000267416, ENSG00000103200, ENSG00000226856, TNKS2-DT, TSNAX-DISC1, ENSG00000241095,
ENSG00000280367, ITGA2, TNPO1, RANBP3-DT, ENSG00000241456, ENSG00000283162, CATSPER2P2, ZNF674, LCN8, ENSG00000260729, SMIM10L1, FBXO28, IGLV3-21, EPS8, DLG5, ESPN, PDLIM1, AC133919.1, ILRUN, Y_RNA, VPS26A, HNRNPR, RNU6-1164P, ARMCX5-GPRASP2, ZNF747-DT,
PSMA4, AXIN2, EGLN2, MT-TY, ENSG00000177738, MICAL3, LRRC14, SLC27A1, ZFPM1, PLEC, LINC00304, MYL4, PPFIBP2, MICU1, PPP1CB, ENSG00000219294, ZNF627, FGD6, NSG1, TBC1D22A, IDE, SLC18B1, AC087289.5, CMIP, VARS2

Factor: TAF15 (TATA-box binding protein associated factor 15)
